peptide catabolic process (GO:0043171)
Drosophila melanogaster, FlyEnrichr library GO Biological Process 2018

Set type: genes annotated to a Gene Ontology biological process

Genes (19):
CG10365, CG11951, CG2111, CG2540, CG31198, CG31233, CG32473, CG42335, CG4467, CG5849, CG6071, CG7653, CG8773, CG8774, CG9806, Ide, Psa, SP1029, superdeath
